response to interleukin-6
Rattus norvegicus, Gene Ontology annotations

Any process that results in a change in state or activity of a cell or an organism (in terms of movement, secretion, enzyme production, gene expression, etc.) as a result of an interleukin-6 stimulus.

Identifier: GO:0070741
Synonyms: response to IL-6
Parent terms: is a response to cytokine
Child terms with annotated genes: cellular response to interleukin-6 (54)
Aspect: biological process
Evidence codes: IEP expression pattern; ISO sequence orthology; ISS sequence or structural similarity

Genes annotated directly (9):
- Aldob (aldolase, fructose-bisphosphate B): involved in, IEP PMID:7625825
- Chi3l1 (chitinase 3 like 1): involved in, ISS; ISO
- Cited1 (Cbp/p300 interacting transactivator with ED-rich tail 1): involved in, ISS; ISO
- Pck1 (phosphoenolpyruvate carboxykinase 1): involved in, IEP PMID:17805558
- Sftpa1 (surfactant protein A1): involved in, IEP PMID:11000512
- Sftpb (surfactant protein B): involved in, IEP PMID:11000512
- Sftpc (surfactant protein C): involved in, IEP PMID:11000512
- Stat1 (signal transducer and activator of transcription 1): involved in, ISO
- Stat4 (signal transducer and activator of transcription 4): involved in, ISO

Further genes annotated to more specific terms (54):
- Fga (fibrinogen alpha chain)
- Mir21 (microRNA 21)
- Rela (RELA proto-oncogene, NF-kB subunit)
- Jak1 (Janus kinase 1)
- Abcc2 (ATP binding cassette subfamily C member 2)
- Cripto (cripto, EGF-CFC family member)
- Fcar (Fc alpha receptor)
- Stat3 (signal transducer and activator of transcription 3)
- St3gal6 (ST3 beta-galactoside alpha-2,3-sialyltransferase 6)
- Ctr9 (CTR9 component of Paf1/RNA polymerase II complex)
- Serpina3n (serpin family A member 3N)
- Gab1 (GRB2-associated binding protein 1)
- Fgg (fibrinogen gamma chain)
- Ppargc1a (PPARG coactivator 1 alpha)
- Smad4 (SMAD family member 4)
- Mir125a (microRNA 125a)
- AABR07054614.1
- Lcn2 (lipocalin 2)
- Il6st (interleukin 6 cytokine family signal transducer)
- Camp (cathelicidin antimicrobial peptide)
- Yap1 (Yes1 associated transcriptional regulator)
- Ptprt (protein tyrosine phosphatase, receptor type, T)
- Entpd2 (ectonucleoside triphosphate diphosphohydrolase 2)
- Il6 (interleukin 6)
- Mir155 (microRNA 155)
- Met (MET proto-oncogene, receptor tyrosine kinase)
- Ccl2 (C-C motif chemokine ligand 2)
- Pid1 (phosphotyrosine interaction domain containing 1)
- Fer (FER tyrosine kinase)
- Spi1 (Spi-1 proto-oncogene)
- Src (SRC proto-oncogene, non-receptor tyrosine kinase)
- Phb1 (prohibitin 1)
- Myb (MYB proto-oncogene, transcription factor)
- Ghrh (growth hormone releasing hormone)
- Ptgis (prostaglandin I2 synthase)
- St18 (ST18 C2H2C-type zinc finger transcription factor)
- Il6r (interleukin 6 receptor)
- Mir125b1 (microRNA 125b-1)
- Sbno2 (strawberry notch homolog 2)
- Selplg (selectin P ligand)
- Icam1 (intercellular adhesion molecule 1)
- Nfkb1 (nuclear factor kappa B subunit 1)
- Cfl1 (cofilin 1)
- Tut4 (terminal uridylyl transferase 4)
- Fgf23 (fibroblast growth factor 23)
- Cebpa (CCAAT/enhancer binding protein alpha)
- Traf7 (TNF receptor associated factor 7)
- Crp (C-reactive protein)
- Actg2 (actin gamma 2, smooth muscle)
- Timp3 (TIMP metallopeptidase inhibitor 3)
- Hamp (hepcidin antimicrobial peptide)
- Aqp4 (aquaporin 4)
- Cfi (complement factor I)
- Mir125b2 (microRNA 125b-2)
